Organism: Schizosaccharomyces pombe
Source: PomBase single-locus phenotype annotations

Genes whose perturbation gives this phenotype (1):
- msp1 (dynamin family GTPase Msp1): msp1-P300S (amino_acid_mutation, Not assayed or wild type, cell growth assay) PMID:30658998

Phenotype: normal growth on ketoconazole
A phenotype in which vegetative cell population growth is normal (i.e. indistinguishable from wild type) in a medium containing ketoconazole.
Identifier: FYPO:0006913
Synonyms: normal cell population growth in presence of ketoconazole; normal cell population growth on ketoconazole; normal vegetative cell population growth on ketoconazole
Parent terms: is a normal vegetative cell population growth
